actin nucleation (GO:0045010)
Caenorhabditis elegans, WormEnrichr library GO Biological Process GeneRIF Predicted zscore

Set type: genes predicted for the term from their co-expression with genes already linked to it

Genes (200):
myrf-2, spn-4, zipt-11, nhr-20, F53B3.5, dhhc-9, nhr-12, spc-1, pap-1, Y4C6A.3, enri-1, dip-2, lam-2, ceh-58, K10C3.4, egl-46, osg-1, mab-20, W05H9.2, vps-39, dpy-19, ZK484.3, T23F11.4, srgp-1, miz-1,
rgl-1, ekl-5, toca-1, bltp-3B, mbk-1, csk-1, patr-1, C06B8.7, zfp-1, nlr-1, rga-2, sur-2, air-1, erh-1, crb-1, elks-1, cam-1, hmg-1.2, K01A2.3, snx-27, syd-2, K11G12.6, dlg-1, ncam-1, dyf-7,
tut-2, pcm-1, bath-39, clec-78, hbl-1, F25H9.2, H05C05.2, noca-1, pat-3, efn-4, pdtf-1, Y50D4C.6, pigc-1, F46H5.4, ddr-2, apr-1, src-1, inx-7, magi-1, ncx-3, egl-27, fbxa-215, wts-1, ebax-1, cnt-2,
ttyh-1, mex-6, dex-1, sup-37, pmp-3, bath-43, vav-1, ZC308.4, chd-7, daf-19, T05A7.13, lin-25, bet-2, cdc-25.2, ztf-3, hosl-1, mel-11, lgl-1, syg-2, unc-84, pqn-65, ptp-1, EEED8.15, unc-69, gap-2,
atf-6, mtm-5, R09E10.5, sor-1, F10G8.8, F12F6.1, gfi-2, cpna-3, B0228.6, pabp-2, syg-1, mec-8, igcm-3, cdk-4, F59B2.8, ccz-1, dnj-5, let-413, mig-10, C43H6.4, baz-2, T09B9.1, ifa-3, sdn-1, K09F5.6,
mig-38, tlk-1, tol-1, nhr-49, C41D11.3, Y75B8A.6, ztf-6, set-20, cdl-1, ccm-3, lag-1, rgs-7, lam-3, cbp-1, mdt-27, W04A8.4, pkc-3, unc-5, cyy-1, git-1, ptp-3, unc-40, F20C5.6, coh-1, cdh-4,
C05C10.5, edc-3, T09B4.5, panl-3, dnj-8, vab-1, C56A3.4, arl-8, set-19, daf-3, cdc-42, snf-1, madd-2, skr-1, F31A3.5, pos-1, chtl-1, trpp-9, mbk-2, Y75D11A.3, gakh-1, atf-2, chd-3, gtnt-51, aat-3,
ptrn-1, F32D8.14, pak-2, amx-1, F14B4.1, hst-6, dhs-27, R09F10.3, cdh-3, ldb-1, peli-1, let-526, nfyc-1, syd-9, lrk-1, cic-1, rig-1, ten-1, sax-3, gogo-1, inx-3, pkn-1, plx-2, grdn-1, let-92
